Organism: Mus musculus
Source: miEAA, miRTarBase mature

microRNAs (5):
mmu-miR-136-5p mmu-miR-26a-5p mmu-miR-30e-5p mmu-miR-340-5p mmu-miR-9-5p

microRNA set: Hipk1
